Foxn1
Mus musculus (genes given as human orthologs), Harmonizome dataset JASPAR Predicted Mouse Transcription Factor Targets 2025

Link: https://ncbi.nlm.nih.gov/gene/15218
Set type: transcription factor
Association: target gene-transcription factor associations predicted using known transcription factor binding site motifs
Measurement: association by computational motif search

Genes (2484):
SYCP3, ZNF34, VN1R5, KRTAP4-5, MSANTD5, PRL, DEFA6, PRAMEF7, DYNLT2, CCL21, H2BC13, EIF1AY, FAM9B, CDC5L, MAGEA10, PCDHB5, FAM76B, OAS1, CNKSR3, FBXW12, CWC22, ARFIP1, SDF4, BRD1, MRGPRX1,
POLM, MCM7, RAB2B, UBE2Q1, TRIM5, SPATA31F1, CRACDL, RPRD1A, SPCS3, RBPMS, LOC102724560, SLC38A1, TTC17, DFFB, WDR45B, CEP104, NLGN4Y, DIABLO, SERPINB3, MAGEB6, DIAPH1, ZNF233, OBP2B, AP3S1, OR2AG2,
CIAO1, TMEM127, PRDX5, SPNS1, NPNT, PLCL2, BRWD1, OSBP, NRCAM, SHISA6, SSH1, GSG1L, CPEB1, FRAT1, RCOR1, ATP5PF, H2AC4, PSMA7, TTF2, SNAI1, CCT2, TSPAN12, TASP1, ZNF780A, OSBPL3,
AGPAT2, ATP1A4, RBM45, COASY, PRKX, REPS1, STXBP1, LMBR1, UBB, ZNF407, PLP2, CDC50A, CLIP1, CNKSR2, SPOP, TAF9, VPREB1, ARHGEF7, TUT7, H2AL3, MRPS27, PEDS1, SH2D1B, OR5B3, CLDN34,
HSD3B1, NIN, TEX10, PARD3, DPM1, PXMP2, MOCS3, OR5P2, CEP57, H2AC19, IFNA7, ACAA1, GRID1, COQ9, SMAP1, CIAPIN1, ZNF664, GLS2, SMIM1, SURF6, PDF, ERLIN1, NIP7, VTA1, BUD23,
ATXN2L, KLRC1, PLPP6, PTPRG, ARMC7, LRRK1, LY6H, GMEB2, CMC4, ITGA2, CAND1, AFTPH, JPT2, CADPS2, DPEP3, PUS7, ENPP4, FBXL14, SUPT16H, ZNFX1, TAF3, MAP4K5, SLC30A1, GIN1, MRPL37,
ST3GAL3, SYT10, CC2D1B, UNC5B, ZNF274, RUNX1T1, RRAS2, IQCB1, CHD6, BCL7C, ARK2N, COL19A1, PRRG4, WIPF1, PITHD1, DIPK2A, MARK4, RWDD2B, MYCBP2, SIGIRR, SECISBP2L, POTEF, SS18L1, CRELD2, XPOT,
MYO1B, CNIH2, ADD2, HASPIN, NSG1, VEZF1, RRAD, EGFLAM, PHF13, AFDN, ADCY8, SLC25A32, CRTAC1, ARHGAP21, QSOX1, DCAF13, GOLIM4, NUDCD3, RAB10, PIP5K1C, NAXD, PRAG1, RMDN3, NAB1, PDXK,
GPHRA, NMI, ZNF83, ABHD12B, TCEANC2, CSTA, MALT1, RDH16, CSNK2B, TAS2R14, GPANK1, PPIL3, CENPB, PLA2G6, JAKMIP3, AK1, PTPN2, LARP4B, LBX1, JKAMP, PAM16, RAB24, B3GALT6, CASP7, NDST1,
FBRSL1, UBLCP1, CEBPB, ZNF367, KRTAP11-1, ZNF704, ARIH1, EIF3B, RAB28, ADAMTSL3, NDUFS5, PRKCA, DPY19L3, NEK9, UNC119B, PKN2, RAB20, NUDT4, RCHY1, RNF152, CSTF2T, NUP58, TXNL4A, PTCD2, ZBTB46,
LIPG, MSX2, FAM90A19, MLYCD, SERPINA3, ZNF429, RBMY1D, PCGF5, SLC28A2, OR4C15, ZNF668, SSX4B, GTF2IRD2B, KLK1, E2F4, TLE6, TRIM68, WBP1L, LOC107987479, COX5B, LRP3, DMRTA2, INCENP, NRAS, ANKRD44,
DRC8, AQP3, SOWAHD, GRIK3, SHISA3, XPNPEP3, B3GALNT2, KREMEN2, ST13, CDK7, MTFR1L, ADORA2B, TAF7L, UBE2W, MIB2, ABI3, TAS2R10, TBC1D22A, CRIPT, FAM86B1, MED14, BICC1, PIGF, SFT2D1, PPP1R2B,
PSMG2, UTP14C, MIS18A, NDUFAF7, XPO5, BBS5, ANKIB1, TRIP11, SHROOM2, ZC3HAV1, ZFAND6, SHFL, OVCA2, EIF3H, OR4K15, HMGXB3, KBTBD13, PLD4, RBM14-RBM4, ATE1, COG8, MRPS35, CCDC77, RORA, ZKSCAN8,
PPY, GALC, KDM5A, G3BP1, SPTY2D1, LIN52, RNASEH2A, TIMM50, NLRP4, FEM1C, BRMS1L, URM1, COX6B1, SMARCA5, CEP120, PDE8A, DCC, SIPA1L2, C1QTNF5, TAF7, ABHD3, C1D, TRA2A, ARHGEF39, GPRIN1,
ECPAS, CHORDC1, TAF11, RTL8C, SNX18, CUTA, GPR3, EEF1A2, CHRAC1, PLCE1, RNF32, GAS1, DTX1, PROC, STK39, PHIP, TMEM271, LMX1A, PDCL, LIAS, ALDH5A1, FASN, CAMK2G, GLRX5, KANK4,
GALNT15, ETF1, ZNF397, MAFB, ATOH8, PDLIM7, QKI, PPFIA3, IER2, MIIP, CD164, IRF6, ZBTB18, TMEM200A, HNRNPLL, PIP5K1B, CNOT9, DMAC2L, SIDT2, DNAJC16, ZBTB35, HHIP, RNF2, ANKRD11, MOGAT3,
LRRC8A, CHST2, CFH, COBLL1, INSM1, SYNPO2, CHST10, FOXE3, AP3M1, CTNNA3, MAN2A2, XPC, SMAD3, FYCO1, SOWAHC, YTHDF2, PHOSPHO1, PSMA2, SMG1, IGF2BP2, SPINT1, NELFA, P4HB, TSNAX, RNF34,
FBXL17, TSHZ3, SLC39A11, PCGF2, FERMT1, LRRC10B, SLC2A13, HDHD2, CARTPT, NF2, ZNF667, RNF214, CYB5R5, ELAVL4, WASL, HMCN1, FARP2, TOMM34, HNRNPA2B1, MRPL32, LAMTOR2, FAM228A, USP49, LSM3, SPCS1,
EMID1, SEPTIN10, FBL, PPP3CC, VAPA, CCNI, P3H2, CHST3, EPB41L1, SLK, TMEM138, ANKRD33B, TMEM64, CCAR1, FAM222A, SPIRE1, RAI1, KANK2, PPL, ADAM22, KCTD6, SLC35E1, CORIN, MIXL1, UGGT2,
DPYSL5, RASSF7, DLL4, MAGED1, PPP2R3C, OTUD6B, OSBPL9, NME2, RAB14, SLC26A8, CLTC, RANBP9, NUCB1, OXLD1, KCND2, CCDC137, CEP164, VGLL4, PRRC2A, PGAP4, CRTAP, ERGIC3, ACOT11, TXN2, DCTN4,
HERC2, UBE2J2, DRD1, SLC47A1, DNAJC13, KIF7, MAT2A, EIF5A2, MRPL46, SEC22A, MYL12A, CLCNKA, RNF146, TARDBP, DDX50, HRAS, RASGRF2, PFKFB1, EXOC8, ANKRD46, YME1L1, DNAAF3, ERMARD, RPL35, CA2,
NDUFA6, MYOM1, FABP3, CHGA, NUDT3, NCOR2, LRRC56, VPS18, ARHGEF1, NKAPL, PIGM, DNMT3B, CLDN9, RAB15, CRLF2, TAB3, POGLUT1, SPRTN, CNOT2, TACR1, NLK, AP3B1, LAMA4, CMIP, ANO2,
CADM1, RCAN3, MINDY3, RAMAC, TERB1, PTPMT1, FHOD1, PCSK9, ACOT13, TDP2, KBTBD2, RBM22, ABCB7, RELT, RGCC, KANSL1L, PTRH1, ESYT3, ARL4A, MRPL43, PITPNB, CLPX, AGO3, TIMP3, IRF2BP2,
MAPK8IP1, KCNH5, AP4M1, VPS37C, NAA40, ABCC1, DNAAF2, LGALSL, PIGP, ZFYVE9, L3HYPDH, P3H4, RAB43, CEP128, TBPL1, TSHR, LCOR, STK17B, STRN3, DLGAP3, BOC, BCL2L12, KRIT1, YWHAE, KBTBD4,
SKI, MRPS11, CTBP2, UGT8, SYN2, ABHD17A, PISD, MAEA, PTBP3, TMEM158, HMGB2, RHOU, VASH2, DHRS1, PFKFB3, MARVELD1, CCDC86, TENM3, DERL2, NOP9, TERF1, HMGN5, DNAJB11, SMIM8, TDRD5,
USP54, HP1BP3, SLC16A7, PAX7, P4HA1, TBX18, PKP1, DCBLD2, RGS7BP, RHOQ, ELF2, P2RY2, SEC61G, NDUFS3, ASPHD2, TOP3B, INAFM2, ORC5, SOCS2, MCM3, OR2T5, TSTD1, OXSR1, OBI1, NALF2,
ATP5MGL, SPDYE21, ESCO1, RAB7A, MAP2K4, ARHGEF17, GDNF, PROB1, IER5, NKX2-4, H2BC4, TMEM164, HGSNAT, CHRNA6, CAPZA1, TAC4, ENOX2, GP1BA, TSPAN32, ANGEL2, LPAR5, ACAD10, KRT40, SETD1B, POLK,
TLN1, SPPL2A, S100A9, SYCE3, TMEM89, SERPINF1, STRIP1, NANOS1, MEGF9, ABCC5, SLFN11, SYCP2, FEZ2, PCDHB13, POLR2I, RNPEP, CTNNBL1, METAP1D, SH3BP1, CYP4F8, VDAC2, DUSP4, FHIP2B, ZNF830, TAF4B,
VAV3, SIGLEC15, TRAK2, THBD, TMEM135, RB1, NAALADL2, CHAF1B, MTRR, STRADB, DDX55, KIF1A, SLC25A21, CLASP1, EFR3B, INTS1, SDK1, URB1, CCT6B, RPL34, ANKRD17, TNFAIP1, SGK3, AP3D1, CFAP20,
APLN, TRPC3, TINAGL1, SLC6A4, MED21, RBBP7, IFT20, CKB, SUMO2, SYK, FASTKD3, MESD, TLNRD1, SLC18A3, RFX4, PURA, RNF139, WDR90, KLF16, ARTN, GBX2, PKIA, HOOK2, MFGE8, DACT2,
LETMD1, TXNL4B, NFRKB, DHX38, NKX2-8, PLXNB2, KCNJ4, SPIDR, RUNDC3B, RACGAP1, NAA60, IGFBPL1, DNAJC4, DNAJC2, TUBGCP3, C1QBP, BMS1, MAPK8, CAMTA2, LAPTM4B, ZC3H10, RBMXL1, MRPL40, WDHD1, SLC19A1,
ASCL2, OR4X2, CCDC82, NPW, BMP4, ERC2, RUMY4, RPGR, NUDT11, NUDT19, KIF20B, CCT8, KCNJ2, DPEP2, CCRL2, NEK11, ZNF845, FAM43B, PPM1M, TRIOBP, PDS5A, RLF, CNBP, KBTBD3, CHRNA5,
EMP2, CEBPZ, CAMKMT, DOC2B, KPNA2, FAM53A, ALDH6A1, GALNT18, LONP1, ABCD4, PXDN, POLR1D, EMC8, LMBRD2, PHPT1, MTA3, TJP1, HAUS4, RBMX, LNX2, RCBTB1, COLEC11, ZCCHC3, KLF15, ZDHHC18,
TSSC4, TIMM13, HSF2BP, CCDC88C, BORCS8, KLC3, LUZP2, UBE2S, ARPIN-AP3S2, CSRNP1, SCGB1D1, TECPR1, SDE2, UHRF2, NUDT16, CEACAM16, SMNDC1, METTL25, PNKD, THRAP3, ATP11A, FGF20, ALDH7A1, SRSF3, NUBP2,
KCNAB2, GZMB, CREB3L4, ID3, NCLN, MNMIP1, RUSF1, PLPPR4, RIPK2, PLEKHF2, PDAP1, CTCF, KAZALD1, VPS37B, HARBI1, MTHFR, PDE3B, MCM10, ISCA1, MRPL30, BUD31, DOK5, SRPK1, SLC48A1, HEMK2,
FTL, COX6A1, PSPC1, RNASE3, NDUFB5, ZBTB37, NFKBIL1, RAP2A, PPP2R5C, NDUFAB1, GCFC2, GPR83, USP8, DNAAF4, ZNF724, ATP5MC3, PAQR9, COL18A1, ACAN, PELP1, NOL9, CCDC92, GPBP1L1, RAB33B, FXR2,
USP36, SEC14L1, MCM8, ACOX3, MORC2, SMYD4, KIAA0825, PIK3R3, POLH, POLR1A, SH3GL1, NWD1, ZNF713, CEP290, NAB2, SRMS, ARF4, CASKIN1, RFXANK, SLC35A1, SF3B6, SLF1, DNPEP, SERINC3, EOMES,
CSTF3, SNX13, NPY, ZMPSTE24, SOAT1, MED26, TAGAP, RAB5A, MIA3, EXOSC4, FBLL1, NOLC1, TMED10, RPL29, SMIM19, ETNK1, SLC20A2, NSRP1, ITGA8, CTSD, FBRS, MPZ, GMNN, CCNB2, SLC35G2,
DYM, LDB2, SNU13, TRAPPC6A, ZC3H12A, CCDC25, CNPPD1, MAU2, AKAP8L, SUGP1, ATG12, SLC22A16, SLC25A4, RETREG2, SARM1, ZNF106, ANKS1A, SIAH2, RPA3, UMAD1, BRCC3, ZNF23, UNC13A, HMCN2, MORF4L1,
BCL2A1, LPAR1, PDSS1, EPB41L5, CDADC1, MARK1, SLC25A33, CALR, DHX40, TRIM8, PLCD1, DOCK7, PEX5L, PROK2, CKAP4, ZSCAN18, RNF115, MTCL2, ABCD3, VOPP1, AGPAT3, CACNG7, ANKH, ALYREF, EDEM1,
NXPH4, TRPS1, ZMAT3, E2F2, HCN4, SLC9A5, GSC, THSD7A, TOX3, LAMTOR1, TOMT, CILK1, LINC02762, SGSM3, GDPGP1, SKA3, ASTN2, CDC42EP3, XRCC4, TRIM9, SKIL, SOS1, YBX1, RHBDD3, RFNG,
RIPPLY3, FAHD1, RELB, GPS1, FZD10, NRIP1, CHSY3, CLUH, HMCES, ZDHHC22, FOXRED2, ATRNL1, KIF3A, EWSR1, METRN, ZNF786, NOL4L, SRRM1, ARHGAP20, FNDC1, ENDOV, GP1BB, CCDC6, MRPS23, ALAD,
ARFGEF3, CREM, BAG5, ABHD6, USP38, SAAL1, EXOC6B, RTN4RL1, PDGFB, DUOXA2, KCNH8, CIB1, MSH4, MKKS, KCTD8, MMP11, EGLN2, TCF12, GALNT3, KIF12, MAP4K3, TET2, SAXO2, NKD1, LHX1,
KANSL1, NMUR2, FBN2, MPP2, GORASP1, RSPH3, SMAD4, IL6ST, FAM216A, RNF7, LEMD2, SLC35B2, LONRF1, COX15, IGF2BP3, UBE2M, HAUS8, ANKRD34A, MTERF3, KHSRP, NEU2, MED13, FASTKD4, OSBPL6, TPST2,
MRPL57, ERN1, ATXN7L3, DIS3L, TTC21A, SLC16A13, CUTC, BNIP3, FAM32A, MBNL3, PUF60, TALDO1, KLHL34, NKX2-2, POMC, POMK, GAPVD1, MBD6, CCDC18, PANX2, ERI1, RAB11FIP2, GAS6, CYB561A3, PTP4A1,
MIB1, PRKCE, MRS2, C1QL2, L2HGDH, SLC12A2, ZNF512B, TATDN3, SH2B3, STARD6, FAM131C, MSH3, RNF144A, ABCB10, HSPA12A, THBS3, DOK4, RPS8, TRIM37, DHFR, NOMO3, TBC1D30, STX11, DPP9, GLP1R,
ADGRG2, FKBP9, EFL1, NRDC, GATD1, PPP4R3A, MTRES1, SCAND3, COA8, MARCHF11, TNS1-AS1, ARLN, BCL3, RTN1, LRAT, CCDC171, HOXA3, RBM20, KCMF1, DYNLL2, ALKBH3, DSC3, TCIRG1, ELOF1, DLL3,
ZNF362, POLDIP3, SLTM, LRIG3, GRSF1, WNT5B, IQSEC3, NFX1, PIEZO1, DGKA, NR4A1, CDK5R1, ILKAP, BMP7, COPG2, COX10, GMFB, NALCN, TDRD6, PPT2, RNPC3, AP4S1, PPARGC1B, ECSIT, ZBTB2,
CARD10, RGS9BP, E2F5, OSCP1, UBE2QL1, TMEM170B, VASP, KCNQ4, PLPP3, PRXL2C, SLC60A1, FBXL19, SLC17A7, PPP3CA, ADRA2B, FKBP11, NKAIN1, LMX1B, DIAPH2, ADCY5, GLT8D1, POU4F2, MEAF6, POMT2, SSBP4,
PBLD, LOXHD1, B9D2, PDP2, MYO15A, NACA, NUDC, RRP8, GLB1L3, ZC3H12C, AP5Z1, VRTN, LIN7C, UPF1, KCNN4, SFR1, SLC35C1, WWC2, SERP2, RPS21, DRD4, FIBIN, MRAP, ARPC5L, CALB2,
NPTN, TLL1, LEPROT, GPBP1, AQP5, TNF, RAD54L2, MAP3K15, CERS6, RSL1D1, TUBA8, RRP7A, BRD9, CCL23, KIAA1549, KRT5, FICD, MCIDAS, RNFT2, DTWD1, GABRE, SMYD2, KPNA6, ZMYND12, BOLL,
PDCD2, ACLY, PIP4K2C, PIP4K2B, RUFY4, B4GAT1, FAM120A, PPCS, PARG, PAQR4, PUS1, JUN, FSTL4, FSTL1, GSK3B, FGF18, FGF16, CDC42SE1, PDE5A, NCAPG, UBR2, TEX30, GSTP1, KIF18A, EIF3E,
DNAJB5, AMDHD1, ALG12, NKPD1, GTF2A1, GPR173, LETM1, SLC35E3, SLC35E4, PPIP5K2, TRAF6, METTL15, FLT4, DGKH, HACD4, HES2, RASSF4, ZFP36L2, LMBRD1, CDK12, MMP23B, NAPB, ZC3H7A, LONRF2, TUSC2,
SEC24C, ATP8B2, MOGAT2, SFMBT2, LEFTY1, ARRDC2, ZNF618, TACC1, ARHGEF11, SLC23A1, SNTB2, FLII, WNK2, PALD1, KMT2C, KMT2A, CEP152, SULT1A4, RCCD1, LMO7, PHB2, GSTM1, UST, GLYAT, IRAK4,
KIAA1671, CPNE8, HPDL, FLYWCH2, RPS15A, MRPL41, UHMK1, CDH4, RFESD, FMNL2, ZNF746, SCAND1, ZNF853, CETN2, SPAG16, PKNOX2, VPS4B, ARFGAP1, PPP2R5E, PTPRT, SLC25A12, SNX21, CHRD, NSDHL, TRHDE,
POLR2K, CTU1, LACTB2, RERG, JAZF1, GDF11, PDE1A, DMXL2, SLC9A8, RARS2, GNPDA2, SLC12A8, GKN1, ORC3, SOCS5, TRIP13, MSH5, GPR135, ASIC1, TIMM23B, TNIK, PPP2R2C, SLC25A1, USP48, COMMD6,
RSPH4A, HEY1, TMEM106C, PEA15, GMCL1, PLEKHA3, MYH9, CNNM4, SOHLH1, CLDN15, MAN1C1, ST6GALNAC5, CLEC10A, COQ8B, MIDEAS, NTAQ1, CFAP65, ILRUN, EPOP, SPRING1, PALS2, FAAP20, LHFPL7, SLC60A2, PLTP,
LYPD3, KIFC1, ARL6, ZYG11A, FAM168B, EMILIN3, AUH, NFATC1, RPS23, PKDREJ, OAZ1, DSN1, ALPK3, AZIN2, LANCL1, HOXB9, TRIB3, EFNB2, UBE2O, PCGF1, UCP1, MCM9, OSR2, ZCCHC2, GMEB1,
NHLRC1, RPSA, FRG2C, KNOP1, METTL25B, NLRP2B, ABCE1, SPG21, CCDC177, DDIT4, ADAM17, ATP7B, KRTAP26-1, ABI1, ADCY9, NPTXR, PFN2, GTF2H1, RYK, MLXIPL, MAML3, TEAD4, EGR4, DNASE1L1, CHCHD10,
SNCB, FOXRED1, KRI1, PREB, ENTPD5, APBB2, ACADSB, ERCC2, DOCK10, BCL2L1, TMEM50B, KXD1, OTUB1, POLR3A, SLC6A11, TMEM60, KLF9, NOP14, SALL3, CNKSR1, GRK4, STK10, TRAPPC11, ATP2C2, PRDM4,
RBAK-RBAKDN, MGRN1, BRD4, ZSCAN2, CFAP36, ASAP3, IL4R, GTF2F2, UNC79, TTBK2, MEMO1, GBA2, MEPCE, PMEPA1, IER5L, CROCC2, R3HCC1L, PAFAH1B3, GLTPD2, KCTD11, CHAD, CACNA2D3, MYCN, PARPBP, EIF3CL,
CAPZB, SAE1, MIS12, ESF1, CDAN1, KCNK12, ALG11, DNAH9, POLE, SPINT2, HMGA2, LCA5L, CSTB, NR2F1, ELMOD2, ENC1, CFAP54, HSPBAP1, IKZF5, RRP1B, BRF1, ITGB3BP, TMEM125, PCGF6, ZNF354C,
FOXB1, PCDH8, B3GALT4, IRS1, RGL2, CRY2, SCAF8, HSPH1, NPRL2, EIF5B, EFNA1, CDC42, NUDT5, MEF2B, SLC15A4, NRBF2, NCOR1, GJB2, FRMD8, IFT25, CCDC60, PDZD8, ZBTB40, ZBTB48, LAMC3,
RWDD4, UNC13D, ZDHHC4, CDC123, PCDHB4, PGAM5, DDX42, TXNDC9, EGFL6, MNT, ADCK2, SIK2, EFNA5, SCCPDH, UCN, MPST, ST14, HECA, FA2H, KHDRBS3, EIF2B4, PIGL, PIGU, GPR4, CRY1,
SORT1, ZCWPW1, LSM14B, CDC7, PEX6, PTPRU, CACNA1G, RAB11A, FIGN, MAD2L1BP, LRP12, ARHGAP8, TMEM11, OVOL3, GREB1, SART3, PPM1G, RMND5A, ABHD12, PHTF2, TOX4, METTL6, SRGAP1, CDKL4, ZBTB21,
LAMTOR5, ANAPC10, LSM11, TAF12, TEX264, FASTKD1, UNC119, RASD1, NUP37, SF3B1, STX16, DUSP7, SEMA4D, OTUD4, KIF13A, HPS5, NFIX, RTF2, TMEM131L, MARCHF3, BBOF1, TBXT, YJU2B, CARMIL3, CLBA1,
CATSPERE, CEP15, VMA22, DRC4, ITGAD, MARCO, BRIP1, CCDC71, MAP1S, SKA2, TIMP1, REG1A, SLC35F6, MPC2, KLHL13, LDLRAD2, LGALS12, ORM2, FAT2, OR4D1, GLUL, GPR63, CYP4X1, GDPD2, TF,
CYP3A5, HERC6, EPHA10, CCDC106, TEX11, SIAH1, CHI3L1, TEX19, KRT6C, CCL19, ZNF420, CCDC182, TCP10L, CLASRP, MRPS10, SCN11A, AGGF1, EEA1, SH3BGRL, F2RL3, TMEM205, CCAR2, PTPRCAP, TRIM43B, CLDN25,
PRSS2, POLD4, THADA, CSF2RB, TMEM132A, CCDC159, BDH1, NSD1, LRRC32, MRPS21, GPR50, ASH1L, TBCB, SLC9B2, DAND5, POTEA, PURB, VSIG10L, TUBAL3, ARL6IP6, ANKRD1, LONP2, GRAPL, SYTL3, MSL3,
MFNG, SVIL, PTPN7, FOXO3, FAM114A2, ADRA1B, NOL12, PADI4, CHIA, IL34, SOX30, RBX1, ZNF646, CACNG8, EIF4EBP2, KRTAP13-3, KRTAP4-1, SSH2, KRTAP5-2, DNAH11, LYPLA2, TMEM39B, ITIH4, PLXNA4, FBXL12,
FBXL15, PRPF40A, SGTB, DTNA, FAM89A, WDR55, NCKAP1L, CA6, MFAP3, EML4, SIGLEC9, PEX13, IL17RC, ATG10, DUSP10, OR10A3, GSX1, SIRPB1, PDLIM4, PLXDC1, EHD4, UGT1A7, CABP4, ATP11C, TOR4A,
BNIPL, VWA5B1, RP1L1, ARID3B, YTHDC1, IL11RA, ABCC4, ZNF850, FSIP2, MTCL3, CES2, OR2A1, CDX4, LYRM9, SAXO1, SERTAD3, MEOX2, LRIT3, PRKCI, MAK16, CCNT2, RNF26, ZNF865, NLN, TMEM178A,
RBM46, ASIC4, SOAT2, LTA, ZBTB22, MRPS33, TAF1A, CD70, ZPR1, TAPBP, IFIT1B, IQCF5, TMPRSS3, COL3A1, SUGT1, PANK1, TGDS, EIF4E, PI4KB, GCN1, TUT4, SMIM38, GUCY1B1, TLCD5, KICS2,
EEIG2, CMKLR2, DDX59-AS1, SLC67A1, OR56B2, SLC61A1, SLC67A2, CHST8, CPEB2, TRNP1, FAM76A, GPR143, GLIPR2, GPR157, TRMT44, MOB2, HNRNPA1, CTSZ, RHBDD1, CXADR, DDX24, TMEM134, TNP1, ZNF629, CEP350,
TM7SF3, EPB41L4A, PRKACB, TMEM107, CLPP, SUFU, LIN28A, FAM120B, FZD4, ZNF382, TFIP11, PCYT1A, DDX39A, TFAM, LACTB, LAMP1, IGDCC4, SLC22A5, INPP5E, VPS35, SLC38A10, CREB5, GTPBP10, SNX11, MMADHC,
TAF5L, FAT4, OGFOD1, LRTM1, CTDNEP1, RNASE7, NCK1, HMX3, LUZP1, ZNF878, PRELID2, EIF1AX, B3GNT9, MSI1, URB2, NDUFV2, MCU, ASPSCR1, CSNK1D, ZNF451, FCGRT, SFXN5, LDLRAP1, TOB1, EP300,
KREMEN1, MCCC2, PKP4, COX20, ADRB2, CXXC5, PLIN4, SYCP2L, CHAMP1, SOX3, SDHAF2, HLCS, GJA4, IL12RB2, RPS13, TRIM67, POLR2J3, DIS3L2, FAR1, SLPI, TMEM231, IVNS1ABP, GJD3, HSDL1, PPP2CA,
ERLEC1, SLC41A3, SYT12, CD72, CEP89, FOXC1, FAIM, DNAAF1, PTPDC1, DIP2A, POLG2, CARMIL1, EPRS1, MARCHF6, RUBCN, FAAP24, CABCOCO1, STPG4, PGCKA1, QTMAN, SLC71A2, LRRC23, ABCB6, FOXM1, MAB21L2,
SMAD1, ARHGAP27, FBXO31, FZD5, EIF3M, KIF19, DBNDD1, EZH1, ABCA3, LGR5, SPNS2, SHISA2, PSMC2, AKT3, ARPC1B, COLEC12, PTMA, CNTN3, RHNO1, ARMC8, STX17, TNNC1, KHDC4, TMEM268, LARGE1,
SMIM44, ABAT, LPCAT1, IGSF9B, PPP1R27, GAS2L1, PLA2G2C, SPRYD4, ACTN2, KLHL12, RAPGEF6, LRRC37A2, ATP10B, AMMECR1, LRRC4, SMIM12, ABCB4, DNLZ, KCNV1, TBCCD1, PATL1, FBXO41, NFKB1, PDZRN4, MAPK1IP1L,
EFHD2, KRTCAP3, ALDH3B2, TRADD, LRRIQ3, OR7E24, GATAD2A, NAF1, PHKB, MBOAT1, MRPS22, HTR2C, SEC22B, ARL10, ACSM5, NTSR1, GDPD1, ANKRD39, SLC24A3, EXOSC6, DISC1, SLC7A7, SLITRK2, CEP76, USP33,
UBIAD1, CEP170, KCNH1, LY6G5B, AGPAT5, UBR1, ANXA6, NXF2, EFEMP1, SMTN, EPSTI1, XPO7, SESN2, ASTE1, PIEZO2, GRM4, SERHL2, CENPQ, TRIB1, RBM38, HIC1, SPACA4, STK38, MAP2K2, FBXL18,
GID4, CIART, TUFT1, C1S, BIRC2, TMEM140, PFDN5, TTLL9, PER3, KAT7, BHLHE40, ARHGEF10L, VRK1, DNAJC1, CCT7, C1GALT1C1, FABP4, SH3BGRL3, HEXIM1, ZNF44, ARHGAP33, HECTD1, FAM131B, DUSP12, TM4SF5,
TP53RK, FAM177A1, PRMT6, ADA, FBXL8, CCM2L, ADAMTS4, POLA2, RAD23B, LDHD, SIX2, KHDRBS1, LURAP1, S100PBP, SPAG17, PMPCA, ZDHHC12, ACOT1, UBAP2, RPS17, DMTF1, NIPA1, FPGT, CALCB, POLR2D,
ITFG1, DNASE2B, STIL, PDE1C, SLC9A3, TRMT6, NELFCD, CYB5B, ADI1, SOCS4, VPS72, VWCE, PLEK2, PACSIN1, SRGAP2, OR8G5, SPATA25, IGSF21, TRIM39, NEURL2, LPIN1, BCAN, PHF11, SYNGAP1, YPEL2,
PIP4P1, UTP11, YARS1, H1-0, ENTR1, CCN5, CFAP418, MATCAP1, RNF228, SPMAP2L, RNF170, MPHOSPH9, ZW10, TRMT112, MMAB, DDA1, MRPL17, GTF3C6, POLR3F, EEF1D, HOOK3, HOOK1, TIGD5, MFHAS1, DXO,
KLRG2, ARFGEF2, PIP4K2A, GABPB1, PPP1R12C, ARL4C, FEM1B, RHEB, STEAP2, MAP2K1, FBXL16, MBTPS2, CYLD, CC2D2B, EFNA3, CYP2U1, SIKE1, MICALL2, QPCTL, PDLIM1, TMEM243, USP28, PIGA, SERGEF, UQCC1,
RNF40, GUCY1A2, AASDHPPT, TMEM44, OTUD5, SDR39U1, FAM13B, MTRFR, RTL5, DLGAP5, GALNTL6, FBXO10, FOXF2, KCTD12, MARS2, KLHDC8A, UBAC2, CHCHD4, SCO1, IGSF9, NEIL2, PTPN23, ZCCHC12, PRR23B, VARS2,
NIPAL4, TROAP, TMEM67, KLF3, TBC1D17, KLHL1, ERICH6, PKD1, DEK, NDUFA13, TOPAZ1, SLFN12L, ATXN10, EPX, GSK3A, SPTLC2, DIDO1, ATP6V1C1, KIF14, CLEC2D, OPHN1, SLIT3, MAFK, FAM161B, IDH3B,
TSPEAR, CENPW, KANSL3, TIE1, FTSJ3, GMPPB, NPTX2, TAX1BP1, YJEFN3, PNOC, CDKN1B, ABCG4, BIRC5, ANKRD10, OFD1, CORT, PSMC5, TNKS, CXXC1, HTR5A, PLAGL1, TNRC6B, GOT1L1, CISD2, TSSK6,
PIGO, DNAJC7, FOXD4, TELO2, PI4K2A, PLCB4, RSRP1, PSME3, GMPR, OPLAH, CDC42BPA, SERPING1, ZNF445, FOXC2, KRT84, OR2T7, UBE4B, GPX2, PTH1R, EIPR1, ATP5MF, CCNQ, AOPEP, TOGARAM2, GALNT17,
TAFA1, MAJIN, IHO1, MDFIC2, ENTPD6, CCDC174, DONSON, IPMK, CTC1, STK32B, STRBP, NUDT18, TMEM147, TCP11L2, EEF2, LAMB1, TRIM3, TSLIG3C, KDM2A, NFATC2, SRRT, NASP, SERINC5, KDM4D, CEBPA,
NIM1K, BRD8, AKIRIN1, APBA1, HSPB2, FOXO1, TMPO, TBCC, EXOSC5, GPR45, NOP56, TLCD2, PPP1R35, PPP1R12A, NTNG2, FOXB2, DHTKD1, OLFML2A, SLC10A7, VSX1, ISY1-RAB43, MFAP3L, LRRIQ1, STX7, CWC15,
DLX4, ISCU, RPS6KA2, PER2, KIF20A, DET1, EPC2, ZNF467, ELMO2, HOMER2, ADAMTS1, ZZEF1, PPP1R15B, PTPRD, CD46, MTSS1, TIMM21, PHLDB1, CNOT10, CYB5D2, RAB34, NEURL1, GTF2I, EDARADD, FKBP6,
DNAAF6, HPGDS, GPR142, ALDH3A2, MOB4, RGS4, IP6K1, ARL2, TRPC4AP, ZNF142, MRPS18B, MPLKIP, LETM2, STXBP5L, EREG, FRRS1L, PRNP, RUFY2, NAP1L1, MAPK11, IPO9, SAR1A, CIB4, PPP1R3D, SLC25A28,
ZNF483, RNASEK, NR4A2, ETV2, RASSF3, ADAT1, NDUFA5, SUSD1, VPS8, BCS1L, PPP1R10, TMTC3, RSPO4, MTDH, HTR7, RPL22L1, GOLGA7, PYCR1, PTPRM, RNASEH1, PANX1, BBS1, CNOT8, CNOT6, FAM217B,
POP5, MYC, CNOT11, EMILIN2, CYP4F2, TMPRSS2, DOP1A, SLC71A1, PRKDC, KLHL9, CCNO, KCTD3, MRPS34, GOLGA4, PLEKHA7, TUBA4A, PCNT, KLHL11, KLHL15, TYSND1, KIAA1328, KLHL42, TPGS2, MZT2B, GALK1,
CSNK1A1, PAFAH1B2, IGHMBP2, CYP20A1, MYCBPAP, UCHL5, CRELD1, MRPL21, NMNAT2, OXCT2, UBE2V1, SIK3, NIPSNAP3A, DPF2, KLF14, ICA1, LCMT2, MAPDA, TATDN2, RBM4B, OTUD1, TMOD2, NOP53, WDCP, TMT1A,
TEKTL1, DLEC1, ADGRL1, MYADML2, DYNLT1, SYF2, ZFAND2A, ABHD4, RPL39, DCUN1D3, RRAGC, ABHD10, DAD1, MVB12B, TYW5, ATRIP, AVPR1A, CARS1, MRM2, SYT4, NUFIP1, LRRFIP1, JMY, EYA1, MAST3,
BLOC1S3, SPAG9, NDUFA2, IFT172, ADAMTS15, USP20, MRM1, POLR2A, RIC1
